Organism: Aspergillus nidulans FGSC A4
Source: Gene Ontology annotations
Aspect: biological process
Evidence codes: IEA electronic annotation; IMP mutant phenotype; ISS sequence or structural similarity

Genes annotated directly (4):
- ANIA_00785: involved in, IEA
- ANIA_05457 (protein noxA): acts upstream of or within, IMP PMID:14622412
- sod2: involved in, IEA
- sodA: involved in, IEA | acts upstream of or within, ISS PMID:11094151

Further genes annotated to more specific terms (3):
- trr1 (thioredoxin-disulfide reductase trxR)
- ANIA_01131
- ANIA_06045 (copper chaperone CCS1)

GO term: superoxide metabolic process
The chemical reactions and pathways involving superoxide, the superoxide anion O2- (superoxide free radical), or any compound containing this species.
Identifier: GO:0006801
Synonyms: oxygen free radical metabolic process; oxygen free radical metabolism; superoxide free radical metabolic process; superoxide free radical metabolism; superoxide metabolism
Parent terms: is a reactive oxygen species metabolic process
Child terms with annotated genes: removal of superoxide radicals (6); superoxide anion generation (1)
